Disease: spinocerebellar ataxia 46
Species: Caenorhabditis elegans
Database: Alliance of Genome Resources disease annotations
Description: An autosomal dominant cerebellar ataxia that has material basis in heterozygous mutation in the PLD3 gene on chromosome 19q13.
Identifier: DOID:0080288
Synonyms: autosomal dominant spinocerebellar ataxia 46 with sensory axonal neuropathy; PLD3-related condition; SCA46
Parent terms: is a autosomal dominant cerebellar ataxia
Evidence codes: IEA electronic annotation

Associated genes (2):
- F09G2.8 (putative phospholipase D F09G2.8): implicated via orthology, IEA based on PLD3 (Hsa)
- T05C3.6 (Carb-bd_dom_fam9 domain-containing protein;PLD phosphodiesterase domain-containing protein): implicated via orthology, IEA based on PLD3 (Hsa)
